Abnormal Eye Posterior Chamber Depth (MP:0011959)
Mus musculus, Enrichr library KOMP2 Mouse Phenotypes 2022

Set type: genes associated with a phenotype
Resource: https://www.mousephenotype.org/

Genes (13):
- Kdg4 (alpha-ketoglutarate dehydrogenase subunit 4)
- Cyb561d2 (cytochrome b-561 domain containing 2)
- Prg2 (proteoglycan 2, bone marrow)
- Brd4 (bromodomain containing 4)
- Nudt5 (nudix hydrolase 5)
- Slc44a1 (solute carrier family 44, member 1)
- Cd320 (CD320 antigen)
- Erg (ETS transcription factor)
- Spidr (scaffolding protein involved in DNA repair)
- Galntl5 (UDP-N-acetyl-alpha-D-galactosamine:polypeptide N-acetylgalactosaminyltransferase-like 5)
- Nr1d1 (nuclear receptor subfamily 1, group D, member 1)
- Rd3 (retinal degeneration 3)
- Lep (leptin)
